# mmu-miR-7079-3p

Organism: Mus musculus
Source: DIANA-TarBase v9

Targets supported by HITS-CLIP (4):
Zfp217, Tnrc6a, Lars2, Clint1
